# L-cysteine biosynthetic process

Organism: Sus scrofa
Source: Gene Ontology annotations
Aspect: biological process
Evidence codes: IBA biological aspect of ancestor; IEA electronic annotation; ISS sequence or structural similarity

The chemical reactions and pathways resulting in the formation of L-cysteine, 2-amino-3-mercaptopropanoic acid.

Genes annotated directly (3):
- CBS (cystathionine beta-synthase): involved in, IEA; IBA
- CTH (cystathionine gamma-lyase): involved in, IBA; IEA; ISS
- GGT1 (gamma-glutamyltransferase 1): involved in, IEA

Identifier: GO:0019344
Synonyms: cysteine anabolism; cysteine biosynthesis; cysteine formation; cysteine synthesis
Parent terms: is a sulfur amino acid biosynthetic process; is a serine family amino acid biosynthetic process; is a proteinogenic amino acid biosynthetic process
